Organism: Sus scrofa
Source: Gene Ontology annotations
Aspect: molecular function
Evidence codes: IEA electronic annotation

Genes annotated directly (2):
- ASPSCR1 (ASPSCR1 tether for SLC2A4, UBX domain containing): enables, IEA
- PRDM14 (PR/SET domain 14): enables, IEA

Further genes annotated to more specific terms (1):
- TRMT112

GO term: methyltransferase regulator activity
Binds to and modulates the activity of a methyltransferase.
Identifier: GO:0141107
Parent terms: is a enzyme regulator activity
Child terms with annotated genes: tRNA methyltransferase activator activity (1)
